Organism: Homo sapiens
Source: Harmonizome dataset HMDB Metabolites of Enzymes
Set type: metabolite
Association: protein-metabolite associations by manual literature curation
Measurement: association by literature curation

Genes (80):
- ACAP1 (ArfGAP with coiled-coil, ankyrin repeat and PH domains 1)
- ASAP1 (ArfGAP with SH3 domain, ankyrin repeat and PH domain 1)
- ATP10A (ATPase phospholipid transporting 10A (putative))
- ATP10B (ATPase phospholipid transporting 10B (putative))
- ATP10D (ATPase phospholipid transporting 10D (putative))
- ATP11A (ATPase phospholipid transporting 11A)
- ATP11B (ATPase phospholipid transporting 11B (putative))
- ATP11C (ATPase phospholipid transporting 11C (ATP11C blood group))
- ATP8A1 (ATPase phospholipid transporting 8A1)
- ATP8A2 (ATPase phospholipid transporting 8A2)
- ATP8B1 (ATPase phospholipid transporting 8B1)
- ATP8B2 (ATPase phospholipid transporting 8B2)
- ATP8B3 (ATPase phospholipid transporting 8B3)
- ATP8B4 (ATPase phospholipid transporting 8B4 (putative))
- ATP9A (ATPase phospholipid transporting 9A)
- CAVIN2 (caveolae associated protein 2)
- INPP5D (inositol polyphosphate-5-phosphatase D)
- INPPL1 (inositol polyphosphate phosphatase like 1)
- PIGA (phosphatidylinositol glycan anchor biosynthesis class A)
- PIGB (phosphatidylinositol glycan anchor biosynthesis class B)
- PIGC (phosphatidylinositol glycan anchor biosynthesis class C)
- PIGF (phosphatidylinositol glycan anchor biosynthesis class F)
- PIGG (phosphatidylinositol glycan anchor biosynthesis class G (EMM blood group))
- PIGH (phosphatidylinositol glycan anchor biosynthesis class H)
- PIGL (phosphatidylinositol glycan anchor biosynthesis class L)
- PIGM (phosphatidylinositol glycan anchor biosynthesis class M)
- PIGN (phosphatidylinositol glycan anchor biosynthesis class N)
- PIGO (phosphatidylinositol glycan anchor biosynthesis class O)
- PIGQ (phosphatidylinositol glycan anchor biosynthesis class Q)
- PIGS (phosphatidylinositol glycan anchor biosynthesis class S)
- PIGT (phosphatidylinositol glycan anchor biosynthesis class T)
- PIGU (phosphatidylinositol glycan anchor biosynthesis class U)
- PIGV (phosphatidylinositol glycan anchor biosynthesis class V)
- PIGW (phosphatidylinositol glycan anchor biosynthesis class W)
- PIGX (phosphatidylinositol glycan anchor biosynthesis class X)
- PIGY (phosphatidylinositol glycan anchor biosynthesis class Y)
- PIGZ (phosphatidylinositol glycan anchor biosynthesis class Z (Gwada blood group))
- PIK3C3 (phosphatidylinositol 3-kinase catalytic subunit type 3)
- PIK3CA (phosphatidylinositol-4,5-bisphosphate 3-kinase catalytic subunit alpha)
- PIK3CB (phosphatidylinositol-4,5-bisphosphate 3-kinase catalytic subunit beta)
- PIK3CD (phosphatidylinositol-4,5-bisphosphate 3-kinase catalytic subunit delta)
- PIK3CG (phosphatidylinositol-4,5-bisphosphate 3-kinase catalytic subunit gamma)
- PIP4P1 (phosphatidylinositol-4,5-bisphosphate 4-phosphatase 1)
- PIP4P2 (phosphatidylinositol-4,5-bisphosphate 4-phosphatase 2)
- PISD (phosphatidylserine decarboxylase)
- PITPNA (phosphatidylinositol transfer protein alpha)
- PITPNB (phosphatidylinositol transfer protein beta)
- PITPNC1 (phosphatidylinositol transfer protein cytoplasmic 1)
- PITPNM1 (phosphatidylinositol transfer protein membrane associated 1)
- PITPNM2 (phosphatidylinositol transfer protein membrane associated 2)
- PITPNM3 (PITPNM family member 3)
- PLA1A (phospholipase A1 member A)
- PLCB1 (phospholipase C beta 1)
- PLCB2 (phospholipase C beta 2)
- PLCB3 (phospholipase C beta 3)
- PLCB4 (phospholipase C beta 4)
- PLCD1 (phospholipase C delta 1)
- PLCD3 (phospholipase C delta 3)
- PLCD4 (phospholipase C delta 4)
- PLCE1 (phospholipase C epsilon 1)
- PLCG1 (phospholipase C gamma 1)
- PLCG2 (phospholipase C gamma 2)
- PLCH1 (phospholipase C eta 1)
- PLCH2 (phospholipase C eta 2)
- PLCXD1 (phosphatidylinositol specific phospholipase C X domain containing 1)
- PLCXD2 (phosphatidylinositol specific phospholipase C X domain containing 2)
- PLCXD3 (phosphatidylinositol specific phospholipase C X domain containing 3)
- PLCZ1 (phospholipase C zeta 1)
- PLEKHA8 (pleckstrin homology domain containing A8)
- PLSCR1 (phospholipid scramblase 1)
- PLSCR2 (phospholipid scramblase 2)
- PLSCR3 (phospholipid scramblase 3)
- PLSCR4 (phospholipid scramblase 4)
- PLSCR5 (phospholipid scramblase family member 5)
- PLTP (phospholipid transfer protein)
- PREX1 (phosphatidylinositol-3,4,5-trisphosphate dependent Rac exchange factor 1)
- PTDSS1 (phosphatidylserine synthase 1)
- PTDSS2 (phosphatidylserine synthase 2)
- PTEN (phosphatase and tensin homolog)
- TPTE2 (transmembrane phosphoinositide 3-phosphatase and tensin homolog 2)

Gene set: PIP2(18:1(11Z)/16:1(9Z))
Link: http://www.hmdb.ca/metabolites/HMDB10073
